Relations of Homo sapiens UBE2M in curated interaction databases, through Pathway Commons

UBE2M interacts with AARS1 (BioGRID) [PMID 28581483]; ACAP2 (BioGRID) [PMID 28581483]; ACAT1 (BioGRID) [PMID 28581483]; ACE2 (BioGRID) [PMID 36057605]; ACLY (BioGRID) [PMID 28581483]; ACTA2 (BioGRID) [PMID 28581483]; ACTB (BioGRID) [PMID 28581483]; ACTN4 (BioGRID) [PMID 28581483]; ACTR1A (BioGRID) [PMID 28581483]; ADGRV1 (BioGRID) [PMID 28581483]; ADRM1 (BioGRID) [PMID 28581483]; ADSS2 (BioGRID) [PMID 28581483]; AGL (BioGRID) [PMID 28581483]; AGR2 (BioGRID) [PMID 30575818]; AHCY (BioGRID) [PMID 28581483]; AHSA1 (BioGRID) [PMID 28581483]; AK2 (BioGRID) [PMID 28581483]; ALDH5A1 (BioGRID) [PMID 28581483]; ALDOA (BioGRID) [PMID 28581483]; ANKFY1 (BioGRID) [PMID 28581483]; ANP32A (BioGRID) [PMID 28581483]; AP1S2 (IntAct/BioGRID) [PMID 26496610]; APP (BioGRID) [PMID 18096514, 21832049]; ARCN1 (BioGRID) [PMID 28581483]; ARF3 (BioGRID) [PMID 28581483].
UBE2M interacts with ARHGDIA (BioGRID) [PMID 28581483]; ATIC (BioGRID) [PMID 28581483]; ATP1A1 (BioGRID) [PMID 28581483]; ATP5F1A (BioGRID) [PMID 28581483]; ATP5F1B (BioGRID) [PMID 28581483]; ATP5F1D (BioGRID) [PMID 28581483]; ATP5MC2 (BioGRID) [PMID 28581483]; BAG2 (BioGRID) [PMID 33961781]; BAG3 (BioGRID) [PMID 28581483]; BAHCC1 (BioGRID) [PMID 28581483]; BAP1 (BioGRID) [PMID 35446349]; BCR (IntAct/BioGRID) [PMID 32707033]; BICD2 (BioGRID) [PMID 28718761]; BIRC3 (BioGRID) [PMID 30948266]; BOLA2 (BioGRID) [PMID 28581483]; BOLA2B (BioGRID) [PMID 28581483]; BRD4 (BioGRID) [PMID 32416067]; BRD8 (BioGRID) [PMID 28581483]; BSG (BioGRID) [PMID 28581483]; BTBD1 (IntAct/BioGRID) [PMID 28514442, 28581483, 33961781]; BTBD2 (BioGRID) [PMID 28581483]; BTBD9 (BioGRID) [PMID 28581483]; CA2 (BioGRID) [PMID 28581483]; CAD (BioGRID) [PMID 28581483]; CALCOCO2 (BioGRID) [PMID 33545068].
UBE2M interacts with CALM1 (BioGRID) [PMID 28581483]; CALM2 (BioGRID) [PMID 28581483]; CALM3 (BioGRID) [PMID 28581483]; CALR (BioGRID) [PMID 28581483]; CAND1 (BioGRID) [PMID 18826954, 28581483, 29499133]; CANX (BioGRID) [PMID 28581483]; CAP1 (BioGRID) [PMID 28581483]; CAPRIN1 (BioGRID) [PMID 28581483]; CAPZA1 (BioGRID) [PMID 28581483]; CAPZB (BioGRID) [PMID 28581483]; CAV1 (IntAct) [PMID 17353931]; CBL (BioGRID) [PMID 16735510, 23290524]; CBR1 (BioGRID) [PMID 28581483]; CCDC120 (BioGRID) [PMID 33961781]; CCDC22 (IntAct/BioGRID) [PMID 26496610]; CCNF (BioGRID) [PMID 36114006]; CCT2 (BioGRID) [PMID 28581483]; CCT3 (BioGRID) [PMID 28581483]; CCT4 (BioGRID) [PMID 28581483]; CCT5 (BioGRID) [PMID 28581483]; CCT6A (BioGRID) [PMID 28581483]; CCT7 (BioGRID) [PMID 28581483]; CCT8 (BioGRID) [PMID 28581483]; CD2BP2 (BioGRID) [PMID 28581483]; CDC123 (BioGRID) [PMID 28581483].
UBE2M interacts with CDC37 (BioGRID) [PMID 28581483]; CDC5L (IntAct/BioGRID) [PMID 20467437]; CDK2 (IntAct/BioGRID) [PMID 17353931, 28581483]; CFL1 (BioGRID) [PMID 28581483, 32015554]; CFTR (IntAct) [PMID 36012204]; CHCHD4 (BioGRID) [PMID 28581483]; CHEK2 (BioGRID) [PMID 28581483]; CHORDC1 (BioGRID) [PMID 28581483]; CKAP5 (BioGRID) [PMID 28581483]; CKB (BioGRID) [PMID 28581483]; CLEC16A (BioGRID) [PMID 28581483]; CLIP1 (BioGRID) [PMID 28581483]; CLNS1A (BioGRID) [PMID 28581483]; CLTB (BioGRID) [PMID 28581483]; CLTC (BioGRID) [PMID 28581483]; CMBL (BioGRID) [PMID 28581483]; COPA (BioGRID) [PMID 28581483]; COPB1 (BioGRID) [PMID 28581483]; COPB2 (BioGRID) [PMID 28581483]; COPE (BioGRID) [PMID 28581483]; COPG1 (BioGRID) [PMID 28581483]; COPS2 (IntAct/BioGRID) [PMID 28514442, 28581483, 33961781]; COPS3 (BioGRID) [PMID 28581483, 33961781]; COPS4 (IntAct/BioGRID) [PMID 28514442, 28581483, 33961781]; COPS5 (IntAct/BioGRID) [PMID 28514442, 28581483, 33961781].
UBE2M interacts with COPS6 (IntAct/BioGRID) [PMID 21145461, 28514442, 28581483, 33961781]; COPS7A (IntAct/BioGRID) [PMID 28514442, 28581483, 33961781]; COPS7B (IntAct/BioGRID) [PMID 28514442, 28581483, 33961781]; COPS8 (BioGRID) [PMID 28581483]; COTL1 (BioGRID) [PMID 26344197]; CPNE1 (BioGRID/HPRD) [PMID 12522145]; CPNE2 (HPRD) [PMID 12522145]; CPNE4 (BioGRID/HPRD) [PMID 12522145]; CPVL (BioGRID) [PMID 28581483]; CRABP2 (BioGRID) [PMID 35831314]; CRBN (BioGRID) [PMID 28581483]; CRKL (BioGRID) [PMID 28581483]; CSE1L (BioGRID) [PMID 28581483]; CSNK1D (IntAct/BioGRID) [PMID 32707033]; CTTN (BioGRID) [PMID 28581483]; CUL1 (IntAct/BioGRID) [PMID 17914462, 18805092, 18826954, 19245792, 21247897, 21946088 and 5 more]; CUL2 (IntAct/BioGRID) [PMID 21145461, 28581483]; CUL3 (BioGRID) [PMID 21247897, 26286618, 28475037, 28581483]; CUL4A (BioGRID) [PMID 28581483, 32494016]; CUL4B (BioGRID) [PMID 28581483]; CUL5 (IntAct/BioGRID) [PMID 18805092, 28581483]; CUL7 (BioGRID) [PMID 21946088]; CYP1A1 (BioGRID) [PMID 33961781]; DARS1 (BioGRID) [PMID 28581483]; DCAF1 (BioGRID) [PMID 28581483].
UBE2M interacts with DCAF11 (BioGRID) [PMID 28581483]; DCAF6 (BioGRID) [PMID 28581483]; DCAF8 (BioGRID) [PMID 28581483]; DCP2 (BioGRID) [PMID 35271311]; DCTN1 (BioGRID) [PMID 28581483]; DCTN2 (BioGRID) [PMID 28581483]; DCTN3 (BioGRID) [PMID 28581483]; DCTN6 (BioGRID) [PMID 28581483]; DCUN1D1 (IntAct/DIP/BioGRID) [PMID 18826954, 19617556, 21145461, 21940857, 23201271, 24949976 and 15 more]; DCUN1D2 (IntAct/DIP/BioGRID) [PMID 19617556, 23201271, 26906416, 28581483]; DCUN1D3 (IntAct/DIP/BioGRID) [PMID 19617556, 23201271, 26906416, 28581483]; DCUN1D4 (BioGRID) [PMID 23201271, 26906416, 28581483]; DCUN1D5 (BioGRID) [PMID 23201271, 24192928, 26906416, 28581483]; DDB1 (BioGRID) [PMID 28581483]; DDB2 (BioGRID) [PMID 28581483]; DDX39B (BioGRID) [PMID 28581483]; DIAPH1 (BioGRID) [PMID 28581483]; DLD (IntAct/BioGRID) [PMID 28581483, 29128334]; DNAJA1 (BioGRID) [PMID 28581483]; DNAJB6 (BioGRID) [PMID 33961781]; DNAJC7 (BioGRID) [PMID 28581483]; DTL (BioGRID) [PMID 28581483]; DUSP23 (BioGRID) [PMID 27432908]; EEF1A1 (BioGRID) [PMID 28581483]; EEF1A2 (BioGRID) [PMID 28581483].
UBE2M interacts with EEF1B2 (BioGRID) [PMID 28581483]; EEF1D (BioGRID) [PMID 28581483]; EEF1G (BioGRID) [PMID 28581483]; EEF2 (BioGRID) [PMID 28581483]; EFTUD2 (BioGRID) [PMID 28515276, 28581483]; EGFR (IntAct/BioGRID) [PMID 35384245]; EIF3A (BioGRID) [PMID 28581483]; EIF3B (BioGRID) [PMID 27381497, 28581483]; EIF3CL (BioGRID) [PMID 28581483]; EIF3D (BioGRID) [PMID 28581483]; EIF3E (BioGRID) [PMID 28581483]; EIF3G (BioGRID) [PMID 28581483]; EIF3H (BioGRID) [PMID 28581483]; EIF3I (BioGRID) [PMID 28581483]; EIF3J (BioGRID) [PMID 28581483]; EIF3K (BioGRID) [PMID 28581483]; EIF3L (BioGRID) [PMID 28581483]; EIF4A1 (BioGRID) [PMID 28581483]; EIF4B (BioGRID) [PMID 28581483]; EIF4G1 (BioGRID) [PMID 28581483]; EIF5 (BioGRID) [PMID 28581483]; EIF5A (BioGRID) [PMID 28581483]; ELF3 (IntAct/BioGRID) [PMID 35140242]; ELOB (BioGRID) [PMID 28581483, 31253590]; ELOC (BioGRID) [PMID 28581483].
UBE2M interacts with ELP1 (BioGRID) [PMID 28581483]; ENO1 (BioGRID) [PMID 28581483]; EP300 (BioGRID) [PMID 30110629]; EPB41 (BioGRID) [PMID 28581483]; ERCC8 (BioGRID) [PMID 28581483]; ERH (BioGRID) [PMID 28581483]; ERP44 (BioGRID) [PMID 28581483]; ESR2 (BioGRID) [PMID 29509190]; EWSR1 (BioGRID) [PMID 24999758, 28581483]; FASN (BioGRID) [PMID 28581483]; FBXL8 (BioGRID) [PMID 28581483]; FBXO11 (IntAct) [PMID 17098746]; FBXO17 (BioGRID) [PMID 28581483]; FBXO21 (BioGRID) [PMID 28581483]; FBXO3 (BioGRID) [PMID 28581483]; FBXO30 (BioGRID) [PMID 28581483]; FBXO7 (BioGRID) [PMID 27503909, 28581483]; FGFR4 (IntAct/BioGRID) [PMID 35384245]; FKBP4 (BioGRID) [PMID 28581483]; FLNA (BioGRID) [PMID 28581483]; FLNB (BioGRID) [PMID 28581483]; FN1 (IntAct/BioGRID) [PMID 19738201]; G3BP1 (BioGRID) [PMID 28581483]; GAPDH (BioGRID) [PMID 28581483]; GARS1 (BioGRID) [PMID 27348078, 28581483].
UBE2M interacts with GART (BioGRID) [PMID 28581483]; GATA4 (IntAct/BioGRID) [PMID 35140242]; GDI2 (BioGRID) [PMID 28581483]; GMPS (BioGRID) [PMID 28581483]; GNB2 (IntAct) [PMID 32814053]; GPHN (BioGRID) [PMID 28581483]; GPI (BioGRID) [PMID 28581483]; GPS1 (IntAct/BioGRID) [PMID 28514442, 28581483, 33961781]; GPX4 (BioGRID) [PMID 28581483]; GRPEL1 (BioGRID) [PMID 28581483]; GSPT1 (BioGRID) [PMID 28581483]; GSTP1 (BioGRID) [PMID 28581483]; H1-3 (BioGRID) [PMID 28581483]; H3C1 (BioGRID) [PMID 28581483]; H3C10 (BioGRID) [PMID 28581483]; H3C11 (BioGRID) [PMID 28581483]; H3C12 (BioGRID) [PMID 28581483]; H3C2 (BioGRID) [PMID 28581483]; H3C3 (BioGRID) [PMID 28581483]; H3C4 (BioGRID) [PMID 28581483]; H3C6 (BioGRID) [PMID 28581483]; H3C7 (BioGRID) [PMID 28581483]; H3C8 (BioGRID) [PMID 28581483]; HADHA (BioGRID) [PMID 28581483]; HADHB (BioGRID) [PMID 28581483].
UBE2M interacts with HBB (BioGRID) [PMID 28581483]; HDAC1 (BioGRID) [PMID 28581483]; HDAC2 (BioGRID) [PMID 28581483]; HDAC6 (BioGRID) [PMID 28581483, 35676659]; HDAC8 (BioGRID) [PMID 28581483]; HDGF (BioGRID) [PMID 28581483]; HDX (BioGRID) [PMID 28581483]; HERC5 (BioGRID) [PMID 35671810]; HEXIM1 (BioGRID) [PMID 29845934]; HMGCS1 (BioGRID) [PMID 19953087]; HNF4A (BIND) [PMID 14988562]; HNRNPA2B1 (BioGRID) [PMID 28581483]; HNRNPAB (BioGRID) [PMID 28581483]; HNRNPF (BioGRID) [PMID 28581483]; HNRNPH1 (BioGRID) [PMID 28581483]; HNRNPK (BioGRID) [PMID 28581483]; HPRT1 (BioGRID) [PMID 28581483]; HSD17B10 (BioGRID) [PMID 28581483]; HSP90AA1 (BioGRID) [PMID 28581483]; HSP90AB1 (BioGRID) [PMID 28581483]; HSP90B1 (BioGRID) [PMID 28581483]; HSPA1A (BioGRID) [PMID 28581483, 33961781]; HSPA1B (BioGRID) [PMID 28581483, 33961781]; HSPA1L (BioGRID) [PMID 33957083]; HSPA4 (BioGRID) [PMID 28581483, 31577950].
UBE2M interacts with HSPA4L (BioGRID) [PMID 28581483]; HSPA5 (BioGRID) [PMID 28581483]; HSPA7 (BioGRID) [PMID 28581483, 33961781]; HSPA8 (BioGRID) [PMID 28581483, 32687490]; HSPA9 (BioGRID) [PMID 28581483]; HSPD1 (BioGRID) [PMID 28581483]; HSPE1 (BioGRID) [PMID 28581483]; HSPH1 (BioGRID) [PMID 28581483]; HTATSF1 (BioGRID) [PMID 28581483]; HUWE1 (BioGRID) [PMID 28581483]; HYOU1 (BioGRID) [PMID 28581483]; IARS1 (BioGRID) [PMID 28581483]; IKBKE (IntAct) [PMID 17353931]; IMPDH2 (BioGRID) [PMID 28581483]; IPO5 (BioGRID) [PMID 28581483]; IQGAP1 (BioGRID) [PMID 28581483]; ISOC1 (BioGRID) [PMID 35831314]; ISYNA1 (BioGRID) [PMID 28581483]; ITCH (BioGRID) [PMID 27245101]; ITGA4 (BioGRID) [PMID 22623428]; IVNS1ABP (BioGRID) [PMID 28581483]; JAK3 (BioGRID) [PMID 28581483]; JUN (IntAct) [PMID 25609649]; KBTBD4 (BioGRID) [PMID 33417871]; KBTBD6 (IntAct/BioGRID) [PMID 28514442, 33961781].
UBE2M interacts with KBTBD7 (IntAct/BioGRID) [PMID 28514442, 28581483, 33961781]; KCTD10 (BioGRID) [PMID 28581483]; KCTD17 (BioGRID) [PMID 28581483]; KCTD2 (BioGRID) [PMID 28581483]; KCTD3 (IntAct/BioGRID) [PMID 28514442, 33961781]; KCTD5 (BioGRID) [PMID 28581483]; KCTD6 (IntAct/BioGRID) [PMID 28514442, 28581483, 33961781]; KHDC4 (BioGRID) [PMID 26344197]; KHDRBS1 (BioGRID) [PMID 28581483]; KHSRP (BioGRID) [PMID 28581483]; KIF11 (BioGRID) [PMID 28581483]; KIF3C (BioGRID) [PMID 28581483]; KLC1 (BioGRID) [PMID 28581483]; KLHDC10 (BioGRID) [PMID 28581483]; KLHDC2 (BioGRID) [PMID 28581483]; KLHDC3 (BioGRID) [PMID 28581483]; KLHL12 (BioGRID) [PMID 28581483]; KLHL13 (BioGRID) [PMID 28581483]; KLHL18 (IntAct/BioGRID) [PMID 28514442, 28581483, 33961781]; KLHL20 (IntAct/BioGRID) [PMID 28514442]; KLHL22 (BioGRID) [PMID 28581483]; KLHL24 (IntAct/BioGRID) [PMID 28514442]; KLHL26 (BioGRID) [PMID 28581483]; KLHL42 (IntAct/BioGRID) [PMID 28514442, 28581483, 33961781]; KLHL9 (BioGRID) [PMID 28581483].
UBE2M interacts with KPNA1 (BioGRID) [PMID 28581483]; KPNA2 (BioGRID) [PMID 28581483]; KPNA3 (BioGRID) [PMID 28581483]; KPNB1 (BioGRID) [PMID 28581483]; LAP3 (BioGRID) [PMID 28581483]; LDHA (BioGRID) [PMID 28581483]; LDHB (BioGRID) [PMID 28581483]; LMNA (BioGRID) [PMID 22412018]; LMNB1 (BioGRID) [PMID 28581483]; LMNB2 (BioGRID) [PMID 28581483]; LRPPRC (BioGRID) [PMID 28581483]; LRRFIP1 (BioGRID) [PMID 28581483]; LRRK2 (IntAct) [PMID 31046837]; MAP1B (BioGRID) [PMID 28581483]; MAP3K7 (BioGRID) [PMID 28581483]; MAP4 (BioGRID) [PMID 28581483]; MAPRE1 (BioGRID) [PMID 28581483]; MAPT (IntAct) [PMID 35063084]; MARCHF3 (BioGRID) [PMID 32614325]; MARCHF7 (BioGRID) [PMID 24905733]; MAT2A (BioGRID) [PMID 28581483]; MCC (IntAct) [PMID 17353931]; MCM2 (BioGRID) [PMID 28581483]; MCM3 (BioGRID) [PMID 28581483]; MCM4 (BioGRID) [PMID 28581483].
UBE2M interacts with MCM5 (BioGRID) [PMID 28581483]; MCM6 (BioGRID) [PMID 28581483]; MCTS1 (BioGRID) [PMID 28581483]; MDH1 (BioGRID) [PMID 28581483]; MDM2 (BioGRID) [PMID 15242646, 25624478]; MEPCE (BioGRID) [PMID 17643375]; MIS12 (BioGRID) [PMID 28581483]; MOB1B (BioGRID) [PMID 28581483]; MRPL39 (BioGRID) [PMID 28581483]; MSH2 (BioGRID) [PMID 28581483]; MTOR (BioGRID) [PMID 35973513]; MYC (BioGRID) [PMID 29467282]; MYH10 (BioGRID) [PMID 28581483]; MYH13 (IntAct/BioGRID) [PMID 26496610]; MYH9 (BioGRID) [PMID 28581483]; MYL6 (BioGRID) [PMID 28581483]; NAA10 (BioGRID) [PMID 28581483]; NACA (BioGRID) [PMID 28581483]; NAE1 (IntAct/BioGRID) [PMID 17098746, 17220875, 17353931, 18652489, 19250909, 28514442 and 4 more]; NAP1L1 (BioGRID) [PMID 28581483]; NASP (BioGRID) [PMID 28581483]; NCL (BioGRID) [PMID 28581483]; NEDD4 (BioGRID) [PMID 19953087]; NEDD8 (IntAct/DIP/BioGRID/HPRD) [PMID 10828074, 16503656, 16620772, 17098746, 17353931, 18264111 and 11 more]; NEDD8-MDP1 (BioGRID) [PMID 35271311].
UBE2M interacts with NEK3 (IntAct/BioGRID) [PMID 32707033]; NEK7 (IntAct/BioGRID) [PMID 32707033]; NFKBIA (BioGRID) [PMID 18723677]; NHERF2 (BioGRID) [PMID 22939629]; NISCH (IntAct/BioGRID) [PMID 28514442, 28581483, 33961781]; NME2 (BioGRID) [PMID 28581483]; NONO (BioGRID) [PMID 28581483]; NPEPPS (BioGRID) [PMID 28581483]; NPM1 (BioGRID) [PMID 28581483]; NPRL2 (IntAct/BioGRID) [PMID 17353931, 33905671]; NR2C2 (BioGRID) [PMID 30463901]; NSF (BioGRID) [PMID 28581483]; NT5C1B (BioGRID) [PMID 28581483]; NUDC (BioGRID) [PMID 28581483]; NUP50 (BioGRID) [PMID 28581483]; OAT (BioGRID) [PMID 28581483]; ODR4 (BioGRID) [PMID 28581483]; P4HA1 (BioGRID) [PMID 28581483]; P4HB (BioGRID) [PMID 28581483]; PAICS (BioGRID) [PMID 28581483]; PARK7 (BioGRID) [PMID 28581483]; PARP1 (BioGRID) [PMID 28581483]; PAX6 (IntAct/BioGRID) [PMID 26496610]; PCBP1 (BioGRID) [PMID 26344197]; PCBP2 (BioGRID) [PMID 26344197, 28581483].
UBE2M interacts with PCED1A (IntAct/BioGRID) [PMID 17353931]; PCMT1 (BioGRID) [PMID 28581483]; PCNA (BioGRID) [PMID 28581483]; PDHA1 (BioGRID) [PMID 28581483]; PDHB (BioGRID) [PMID 28581483]; PDIA3 (BioGRID) [PMID 28581483]; PDIA4 (BioGRID) [PMID 28581483]; PDIA6 (BioGRID) [PMID 28581483]; PEBP1 (BioGRID) [PMID 28581483]; PFDN2 (BioGRID) [PMID 28581483]; PFKFB3 (BioGRID) [PMID 28581483]; PFN1 (BioGRID) [PMID 28581483]; PGAM1 (BioGRID) [PMID 28581483]; PGD (BioGRID) [PMID 28581483]; PGK1 (BioGRID) [PMID 28581483]; PHB2 (BioGRID) [PMID 28581483]; PHGDH (BioGRID) [PMID 28581483]; PINK1 (BioGRID) [PMID 22388932]; PKM (BioGRID) [PMID 28581483]; PLEKHA4 (BioGRID) [PMID 31091453]; PLS3 (BioGRID) [PMID 28581483]; POLR2E (BioGRID) [PMID 28581483]; POLR3H (BioGRID) [PMID 33961781]; PPA1 (BioGRID) [PMID 28581483]; PPIA (BioGRID) [PMID 28581483].
UBE2M interacts with PPM1A (BioGRID) [PMID 28581483]; PPM1B (BioGRID) [PMID 28581483]; PPM1G (BioGRID) [PMID 28581483]; PPP2R1A (BioGRID) [PMID 28581483]; PPP2R2A (BioGRID) [PMID 28581483]; PPP2R5B (BioGRID) [PMID 28581483]; PPP4R2 (BioGRID) [PMID 28581483]; PPP4R3A (BioGRID) [PMID 28581483]; PRDX1 (BioGRID) [PMID 26344197, 28581483]; PRDX2 (BioGRID) [PMID 28581483]; PRDX3 (BioGRID) [PMID 28581483]; PRDX4 (BioGRID) [PMID 28581483]; PRDX6 (BioGRID) [PMID 28581483]; PRKAR1A (IntAct/BioGRID) [PMID 17353931]; PRKCSH (BioGRID) [PMID 28581483]; PRKD3 (IntAct/BioGRID) [PMID 32707033]; PRKN (IntAct/BioGRID) [PMID 22388932, 32814053, 35256949]; PRMT1 (BioGRID) [PMID 28581483]; PRMT5 (BioGRID) [PMID 28581483]; PRPF31 (BioGRID) [PMID 28581483]; PSMA2 (BioGRID) [PMID 28581483]; PSMA3 (BioGRID) [PMID 28581483]; PSMA4 (BioGRID) [PMID 28581483]; PSMA5 (BioGRID) [PMID 28581483]; PSMA6 (BioGRID) [PMID 28581483].
UBE2M interacts with PSMA7 (BioGRID) [PMID 28581483]; PSMB1 (BioGRID) [PMID 28581483]; PSMB2 (BioGRID) [PMID 28581483]; PSMB4 (BioGRID) [PMID 28581483]; PSMB5 (BioGRID) [PMID 28581483]; PSMB6 (BioGRID) [PMID 28581483]; PSMB7 (BioGRID) [PMID 28581483]; PSMC1 (BioGRID) [PMID 28581483]; PSMC2 (BioGRID) [PMID 28581483]; PSMC3 (BioGRID) [PMID 28581483]; PSMC4 (BioGRID) [PMID 28581483]; PSMC5 (BioGRID) [PMID 28581483]; PSMC6 (BioGRID) [PMID 28581483]; PSMD1 (BioGRID) [PMID 28581483]; PSMD11 (BioGRID) [PMID 28581483]; PSMD12 (BioGRID) [PMID 28581483]; PSMD13 (BioGRID) [PMID 28581483]; PSMD2 (BioGRID) [PMID 28581483]; PSMD3 (BioGRID) [PMID 28581483]; PSMD4 (BioGRID) [PMID 28581483]; PSMD6 (BioGRID) [PMID 28581483]; PSMD7 (BioGRID) [PMID 28581483]; PTBP1 (BioGRID) [PMID 28581483]; PTGES3 (BioGRID) [PMID 28581483]; PTMA (BioGRID) [PMID 28581483].
UBE2M interacts with PTS (BioGRID) [PMID 28581483]; PUF60 (BioGRID) [PMID 28581483]; PYGL (BioGRID) [PMID 28581483]; QPRT (BioGRID) [PMID 28581483]; RAB15 (BioGRID) [PMID 28581483]; RAC1 (BioGRID) [PMID 28581483]; RACK1 (BioGRID) [PMID 28581483]; RAD18 (BioGRID) [PMID 28831681]; RAD23B (BioGRID) [PMID 28581483]; RAN (BioGRID) [PMID 28581483]; RANBP1 (BioGRID) [PMID 28581483]; RANBP2 (BioGRID) [PMID 26364603]; RANGAP1 (BioGRID) [PMID 28581483]; RARA (BioGRID) [PMID 28581483]; RARS1 (BioGRID) [PMID 28581483]; RBBP4 (BioGRID) [PMID 28581483]; RBBP7 (BioGRID) [PMID 28581483]; RBM10 (BioGRID) [PMID 28581483]; RBM8A (BioGRID) [PMID 28581483]; RBX1 (IntAct/DIP/BioGRID) [PMID 11574546, 12565873, 16275327, 17132228, 18805092, 18826954 and 13 more]; RCN2 (BioGRID) [PMID 28581483]; RHOBTB1 (IntAct/BioGRID) [PMID 28514442, 28581483, 33961781]; RICTOR (BioGRID) [PMID 35973513]; RIOK1 (BioGRID) [PMID 28581483]; RNF111 (IntAct/BioGRID) [PMID 19549727].
UBE2M interacts with RNF138 (BioGRID) [PMID 28581483]; RNF167 (IntAct) [PMID 17353931]; RNF213 (BioGRID) [PMID 28581483]; RNF7 (BioGRID) [PMID 19250909]; ROCK1 (BioGRID) [PMID 28581483]; RPA2 (BioGRID) [PMID 28581483]; RPL17 (BioGRID) [PMID 28581483]; RPL24 (BioGRID) [PMID 28581483]; RPL26 (BioGRID) [PMID 28581483]; RPL3 (BioGRID) [PMID 28581483]; RPL4 (BioGRID) [PMID 28581483]; RPL5 (BioGRID) [PMID 28581483]; RPL7A (BioGRID) [PMID 28581483]; RPL8 (BioGRID) [PMID 28581483]; RPLP2 (BioGRID) [PMID 28581483]; RPN1 (BioGRID) [PMID 28581483]; RPS10P5 (BioGRID) [PMID 28581483]; RPS11 (BioGRID) [PMID 28581483]; RPS12 (BioGRID) [PMID 28581483]; RPS14 (BioGRID) [PMID 28581483]; RPS18 (BioGRID) [PMID 28581483]; RPS2 (BioGRID) [PMID 28581483]; RPS20 (BioGRID) [PMID 28581483]; RPS21 (BioGRID) [PMID 28581483]; RPS27 (BioGRID) [PMID 28581483].
UBE2M interacts with RPS27A (BioGRID) [PMID 28581483]; RPS3 (BioGRID) [PMID 28581483]; RPS3A (BioGRID) [PMID 28581483]; RPS4X (BioGRID) [PMID 28581483]; RPS6KA5 (IntAct/BioGRID) [PMID 32707033]; RPS7 (BioGRID) [PMID 28581483]; RPS8 (BioGRID) [PMID 28581483]; RPS9 (BioGRID) [PMID 28581483]; RPSA (BioGRID) [PMID 28581483]; RPTOR (BioGRID) [PMID 35973513]; RTCB (BioGRID) [PMID 28581483]; RUVBL1 (BioGRID) [PMID 28581483]; RUVBL2 (BioGRID) [PMID 28581483]; SAE1 (BioGRID) [PMID 26344197, 28581483]; SEC22B (BioGRID) [PMID 22939629]; SEC31A (BioGRID) [PMID 28581483]; SEH1L (BioGRID) [PMID 28581483]; SENP8 (BioGRID) [PMID 28475037]; SERBP1 (BioGRID) [PMID 28581483]; SET (BioGRID) [PMID 28581483]; SF3B3 (BioGRID) [PMID 28581483]; SFPQ (BioGRID) [PMID 28581483]; SGK3 (IntAct/BioGRID) [PMID 32707033]; SHKBP1 (IntAct/BioGRID) [PMID 28514442, 33961781]; SKP1 (BioGRID) [PMID 28581483].
UBE2M interacts with SKP2 (BioGRID) [PMID 28581483]; SLC16A1 (BioGRID) [PMID 28581483]; SLC25A3 (BioGRID) [PMID 28581483]; SLC25A5 (BioGRID) [PMID 28581483]; SMC2 (BioGRID) [PMID 28581483]; SMC3 (BioGRID) [PMID 28581483]; SMURF1 (BioGRID) [PMID 24821572, 28169289]; SMURF2 (BioGRID) [PMID 27086113]; SNRNP200 (BioGRID) [PMID 28581483]; SNRPB (BioGRID) [PMID 28581483]; SNRPD1 (BioGRID) [PMID 28581483]; SNRPD2 (BioGRID) [PMID 28581483]; SNRPD3 (BioGRID) [PMID 28581483]; SNRPE (BioGRID) [PMID 28581483]; SNRPF (BioGRID) [PMID 28581483]; SNW1 (IntAct/BioGRID) [PMID 20467437]; SOD1 (IntAct/BioGRID) [PMID 28581483, 29128334]; SOX2 (IntAct/BioGRID) [PMID 35140242]; SOX4 (IntAct/BioGRID) [PMID 35140242]; SPAG9 (BioGRID) [PMID 28581483]; SPIN1 (BioGRID) [PMID 28581483]; SPINDOC (BioGRID) [PMID 28581483]; SPTAN1 (BioGRID) [PMID 28581483]; SRM (BioGRID) [PMID 28581483]; SRP72 (BioGRID) [PMID 28581483].
UBE2M interacts with SRPRA (BioGRID) [PMID 35271311]; SRPRB (BioGRID) [PMID 35271311]; SRRT (BioGRID) [PMID 28581483]; SSB (BioGRID) [PMID 28581483]; STAT1 (IntAct) [PMID 26966684]; STAT5B (IntAct/BioGRID) [PMID 35140242]; STIP1 (BioGRID) [PMID 28581483]; STK16 (IntAct/BioGRID) [PMID 32707033]; STK38 (IntAct/BioGRID) [PMID 28581483, 32707033]; STK38L (BioGRID) [PMID 28581483]; STRAP (BioGRID) [PMID 28581483]; STUB1 (BioGRID) [PMID 28581483]; SUGT1 (BioGRID) [PMID 28581483]; SUMO3 (BioGRID) [PMID 28581483]; SWSAP1 (IntAct) [PMID 31665741]; SYNCRIP (BioGRID) [PMID 28581483]; TAB1 (BioGRID) [PMID 28581483]; TAB2 (BioGRID) [PMID 28581483]; TACC3 (BioGRID) [PMID 28581483]; TCP1 (BioGRID) [PMID 28581483]; TEC (IntAct/BioGRID) [PMID 32707033]; TERF1 (BioGRID) [PMID 27214791]; TFG (BioGRID) [PMID 28581483]; THOC3 (BioGRID) [PMID 28581483]; TKT (BioGRID) [PMID 28581483].
UBE2M interacts with TNFAIP1 (BioGRID) [PMID 28581483]; TNNI2 (BioGRID) [PMID 33961781]; TP53 (IntAct/BioGRID) [PMID 15242646, 17098746]; TPI1 (BioGRID) [PMID 28581483]; TRAF6 (IntAct) [PMID 17353931]; TRAP1 (BioGRID) [PMID 28581483]; TRIM21 (BioGRID) [PMID 28581483]; TRIM28 (BioGRID) [PMID 28581483, 29955894]; TRIM67 (BioGRID) [PMID 36215168]; TRMT10C (BioGRID) [PMID 28581483]; TRPC4AP (BioGRID) [PMID 28581483]; TST (BioGRID) [PMID 22939629]; TUBA1B (BioGRID) [PMID 28581483]; TUBAL3 (BioGRID) [PMID 28581483]; TUBB (BioGRID) [PMID 28581483]; TUBB4B (BioGRID) [PMID 28581483]; TXN (BioGRID) [PMID 28581483]; TXNDC5 (BioGRID) [PMID 28581483]; TXNDC9 (BioGRID) [PMID 28581483]; TXNRD1 (BioGRID) [PMID 28581483]; TYMS (BioGRID) [PMID 22939629]; UACA (BioGRID) [PMID 28581483]; UBA1 (BioGRID) [PMID 28581483, 31157974]; UBA3 (BIND/IntAct/BioGRID/HPRD) [PMID 10207026, 15361859, 15694336, 17098746, 17353931, 18652489 and 15 more]; UBC (IntAct) [PMID 24949976].
UBE2M interacts with UBE2D2 (BioGRID) [PMID 22939629]; UBE2T (BioGRID) [PMID 22939629]; UBE2V2 (BioGRID) [PMID 26344197]; UBLCP1 (BioGRID) [PMID 28581483]; UCHL5 (BioGRID) [PMID 28581483]; UGGT1 (BioGRID) [PMID 28581483]; UHMK1 (IntAct/BioGRID) [PMID 32707033]; USO1 (BioGRID) [PMID 28581483]; USP14 (BioGRID) [PMID 28581483]; USP15 (BioGRID) [PMID 28581483]; VAMP2 (BioGRID) [PMID 22939629]; VARS1 (BioGRID) [PMID 28581483]; VCAM1 (IntAct/BioGRID) [PMID 19738201, 22623428]; VCP (BioGRID) [PMID 23383273, 28581483]; VHL (IntAct) [PMID 17353931]; VIM (BioGRID) [PMID 28581483]; WASHC2A (BioGRID) [PMID 28581483]; WDR77 (BioGRID) [PMID 28581483]; XRCC5 (BioGRID) [PMID 28581483]; XRCC6 (BioGRID) [PMID 28581483]; YBX3 (BioGRID) [PMID 28581483]; YWHAB (BioGRID) [PMID 28581483]; YWHAE (BioGRID) [PMID 28581483]; YWHAG (BioGRID) [PMID 28581483]; YWHAH (BioGRID) [PMID 28581483].
UBE2M interacts with YWHAQ (BioGRID) [PMID 28581483]; YWHAZ (BioGRID) [PMID 28581483]; ZRANB1 (BioGRID) [PMID 35944360]; ZRANB2 (BioGRID) [PMID 28581483]; ZYG11B (BioGRID) [PMID 28581483]; ZYX (BioGRID) [PMID 28581483].